# microfilament motor activity

Organism: Homo sapiens
Source: miEAA, miRPathDB GO Molecular function mature

microRNAs (2):
hsa-miR-23a-3p, hsa-miR-92a-3p
